# regulation of DNA replication

Organism: Canis lupus familiaris
Source: Gene Ontology annotations
Aspect: biological process
Evidence codes: IBA biological aspect of ancestor; IEA electronic annotation; ISS sequence or structural similarity

Any process that modulates the frequency, rate or extent of DNA replication.

Genes annotated directly (4):
- INO80E (INO80 complex subunit E): involved in, IBA; IEA
- OBI1 (ORC ubiquitin ligase 1): involved in, IEA; IBA
- RBBP6 (RB binding protein 6, ubiquitin ligase): involved in, IBA; IEA
- USP37 (ubiquitin specific peptidase 37): involved in, ISS; IEA

Genes annotated directly: involved in, IEA (25):
ACTR5, ACTR8, ANKRD17, CCNA2, CHRAC1, EHMT2, ESCO1, ESCO2, FBXO5, GMNN, ING5, INO80, INO80B, INO80C, INO80D, KAT7, MCIDAS, NFRKB, ORC3, PCNA, RUVBL1, RUVBL2, SMC3, TFPT, YY1

Further genes annotated to more specific terms (36):
NUGGC, ENPP7, ATAD5, SSBP1, TIMELESS, FAF1, GMNC, DHX9, STN1, METTL4, RAD17, BRPF3, WRNIP1, ATR, DNA2, DACH1, NPM2, CTC1, GTPBP4, TICRR, A0A8I3N6F7, WAPL, TERF1, ENDOG, A0A8I3ND75,
EGFR, E2F8, DYNLL1, TIPIN, LIG3, EREG, CDT1, CDC7, BAZ1A, DBF4B, E2F7

Identifier: GO:0006275
Parent terms: is a regulation of DNA metabolic process
Regulates: regulates DNA replication
Child terms with annotated genes: negative regulation of DNA replication (14); positive regulation of DNA replication (22); regulation of DNA-templated DNA replication (23)
